Organism: Xenopus laevis
Source: Gene Ontology annotations
Aspect: cellular component
Evidence codes: IEA electronic annotation

Genes annotated directly (1):
- hps5.L (Hermansky-Pudlak syndrome 5 L homeolog): part of, IEA

GO term: BLOC-2 complex
A protein complex required for the biogenesis of specialized organelles of the endosomal-lysosomal system, such as melanosomes and platelet dense granules. The human complex contains the Hps3, Hps5, and Hps6 proteins; the mouse complex contains ru2 and ru.
Identifier: GO:0031084
Parent terms: is a BLOC complex
